Organism: Homo sapiens
Source: DGIdb

Targets (5):
- SSTR4 (somatostatin receptor 4): agonist; GuideToPharmacology
- SSTR2 (somatostatin receptor 2): agonist; GuideToPharmacology
- SSTR3 (somatostatin receptor 3): agonist; GuideToPharmacology
- SSTR5 (somatostatin receptor 5): agonist; GuideToPharmacology
- SSTR1 (somatostatin receptor 1): agonist; GuideToPharmacology

Compound: CGP 23996
